Organism: Schizosaccharomyces pombe
Source: PomBase single-locus phenotype annotations

Genes whose perturbation gives this phenotype (6):
- dsk1 (SR protein-specific kinase Dsk1): dsk1delta (deletion, cell growth assay) PMID:32062975
- fin1 (NIMA-like serine/threonine protein kinase Fin1): fin1delta (deletion, microscopy) PMID:9490640
- pap1 (DNA-binding transcription factor, oxidative stress-responsive Pap1/Caf3): pap1delta (deletion, cell growth assay) PMID:22561704
- par1 (serine/threonine protein phosphatase PP2A regulatory subunit B-56 Par1): par1-T73D,T75D (amino_acid_mutation, Not assayed or wild type, microscopy) PMID:42613054; par1-T73V,T75V (amino_acid_mutation, Not assayed or wild type, microscopy) PMID:42613054
- pik1 (1-phosphatidylinositol 4-kinase Pik1): pik1-11 (amino_acid_mutation, Not assayed or wild type, microscopy) PMID:37815455
- pom1 (DYRK family cell polarity protein kinase Pom1): pom1-as1 (amino_acid_mutation, Not assayed or wild type, microscopy) PMID:19474792

Phenotype: normal mitotic index
A cell population phenotype in which the mitotic index is normal (i.e. indistinguishable from wild type). The mitotic index is the proportion of the population undergoing mitosis at any given time.
Identifier: FYPO:0003736
Parent terms: is a cell population phenotype; is a normal phenotype
